Organism: Homo sapiens
Source: Rat Genome Database disease ontology annotations
Evidence codes: IAGP association of genotype and phenotype; ISS sequence or structural similarity

Genes annotated directly (1):
- GYG1 (glycogenin 1): IAGP from ClinVar; IAGP from OMIM; IAGP from ClinVar PMID:16199547; 7 more

Disease: glycogen storage disease XV
A glycogen storage disease characterized by muscle weakness and cardiac abnormalities caused and has material basis in mutation in the GYG1 gene that encodes glycogenin-1.
Identifier: DOID:0050579
Synonyms: glycogenin deficiency; glycogen storage disease 15; glycogen storage disease type XV; glycogen storage disease with severe cardiomyopathy due to glycogenin deficiency; GSD15; GSD XV
Parent terms: is a autosomal recessive disease; is a glycogen storage disease
